# lipase activity (GO:0016298)

Organism: Caenorhabditis elegans
Source: WormEnrichr library GO Molecular Function AutoRIF
Set type: genes linked to the term through PubMed papers that mention both

Genes (12):
C07E3.9, lips-7, sir-2.1, pha-4, daf-2, nhr-49, pdhk-2, lipl-4, daf-16, eat-2, nhr-62, atgl-1
